# growth factor activity

Organism: Arabidopsis thaliana
Source: Gene Ontology annotations
Aspect: molecular function
Evidence codes: IBA biological aspect of ancestor; IDA direct assay; IEA electronic annotation

The function that stimulates a cell to grow or proliferate. Most growth factors have other actions besides the induction of cell growth or proliferation.

Genes annotated directly (8):
- RGF4 (root meristem growth factor-like protein): enables, IDA PMID:20798316
- RGF1 (root meristem growth factor 1): enables, IDA PMID:20798316; IBA
- RGF9 (root meristem growth factor): enables, IDA PMID:20798316; IBA
- RGF7 (root meristem growth factor-like protein): enables, IDA PMID:20798316
- RGF6 (root meristem growth factor): enables, IDA PMID:20798316
- RGF3 (root meristem growth factor): enables, IDA PMID:20798316; IEA; IBA
- RGF2 (root meristem growth factor-like protein): enables, IDA PMID:20798316; IBA
- RGF5 (root meristem growth factor): enables, IDA PMID:20798316

Genes annotated directly: enables, IEA (7):
AT2G22942, PSK1, PSK2, PSK3, PSK4, PSK5, PSK6

Identifier: GO:0008083
Parent terms: is a receptor ligand activity
